Organism: Candida albicans SC5314
Source: Gene Ontology annotations
Aspect: biological process
Further genes annotated only to more specific terms: 345
Evidence codes: IEA electronic annotation

Genes annotated directly (3):
- VPS41 (Vps41p): acts upstream of or within, IEA
- CAALFM_C503550WA (nucleoporin): acts upstream of or within, IEA
- CAALFM_C205530CA (uncharacterized protein): acts upstream of or within, IEA

GO term: intracellular transport
The directed movement of substances within a cell.
Identifier: GO:0046907
Parent terms: is a transport; is a cellular localization; is a establishment of localization in cell
Child terms with annotated genes: mitochondrial transport (35); intracellular protein transport (182); endoplasmic reticulum to Golgi vesicle-mediated transport (58); vacuolar transport (61); nuclear migration (14); endosomal transport (59); cytosolic transport (34); cytoskeleton-dependent intracellular transport (12); intracellular lipid transport (9); peroxisomal transport (17); cytosol to endoplasmic reticulum transport (2); nuclear transport (82); COPII-coated vesicle cargo loading (6)
